Vdr (vitamin D (1,25-dihydroxyvitamin D3) receptor)
Mus musculus, TFLink, small-scale evidence

Targets (9):
- Ctnnb1 (catenin beta 1): chromatin immunoprecipitation assay, inferred by curator [GTRD, TRRUST]; PMID 16543149, 29087512, 27924024
- Cyp3a41a; Cyp3a41b: inferred by curator [TRRUST]; PMID 18400206, 29087512
- Igfbp3 (insulin-like growth factor binding protein 3): inferred by curator [TRRUST]; PMID 18212051, 29087512
- Lrp5 (low density lipoprotein receptor-related protein 5): inferred by curator [TRRUST]; PMID 29087512, 17293108, 20227497
- Nphs1 (nephrosis 1, nephrin): inferred by curator [TRRUST]; PMID 29087512, 19474283
- Runx2 (runt related transcription factor 2): chromatin immunoprecipitation assay, inferred by curator [GTRD, TRRUST]; PMID 27924024, 29087512, 17293108
- Sgpp1 (sphingosine-1-phosphate phosphatase 1): chromatin immunoprecipitation assay, inferred by curator [GTRD, TRRUST]; PMID 29087512, 27924024, 20227497
- Spp1 (secreted phosphoprotein 1): chromatin immunoprecipitation assay, inferred by curator [GTRD, TRRUST]; PMID 29087512, 27924024, 20227497
- Tnfsf11 (tumor necrosis factor (ligand) superfamily, member 11): inferred by curator [TRRUST]; PMID 29087512, 20227497
